Phenotype: overlapping meiosis II spindles
Species: Schizosaccharomyces pombe
Database: PomBase single-locus phenotype annotations
Description: A spindle phenotype in which the meiotic spindles in adjacent dividing nuclei overlap during meiosis II.
Identifier: FYPO:0006415
Synonyms: overlapping spindles at meiosis II; overlapping spindles during second meiotic nuclear division
Parent terms: is a abnormal meiotic spindle

Genes whose perturbation gives this phenotype (1):
- ssu72 (RNA polymerase II CTD phosphatase Ssu72): ssu72delta (deletion, microscopy) PMID:38886153
